Organism: Xenopus tropicalis
Source: Gene Ontology annotations
Aspect: biological process
Evidence codes: IBA biological aspect of ancestor; IEA electronic annotation; ISS sequence or structural similarity

Genes annotated directly (6):
- erlin2 (ER lipid raft associated 2): acts upstream of or within, IEA
- scap (SREBF chaperone): acts upstream of or within, IEA
- insig1 (insulin induced gene 1): involved in, IBA
- erlin1 (ER lipid raft associated 1): acts upstream of or within, IEA | involved in, IBA
- arhgef10l (Rho guanine nucleotide exchange factor 10 like): involved in, IBA
- insig2 (insulin induced gene 2): acts upstream of or within, ISS | involved in, IBA

GO term: SREBP signaling pathway
The series of molecular signals from the endoplasmic reticulum to the nucleus generated as a consequence of decreased levels of one or more sterols (and in some yeast, changes in oxygen levels) and which proceeds through activation of a sterol response element binding transcription factor (SREBP) to result in up-regulation of target gene transcription.
Identifier: GO:0032933
Synonyms: endoplasmic reticulum to nucleus sterol response pathway; endoplasmic reticulum-nuclear sterol response pathway; ER to nucleus sterol response pathway; ER-nuclear sterol response pathway; positive regulation of sterol regulatory element binding protein target gene transcription; positive regulation of sterol regulatory element binding protein target gene transcription involved in sterol depletion response
Parent terms: is a ER-nucleus signaling pathway; is a cellular response to sterol depletion
